Organism: Nakaseomyces glabratus CBS 138
Source: Gene Ontology annotations
Aspect: biological process
Evidence codes: IMP mutant phenotype

Genes annotated directly (2):
- EST2 (telomerase reverse transcriptase): acts upstream of or within, IMP PMID:19840797
- TLC1: acts upstream of or within, IMP PMID:19840797

GO term: replicative senescence
The process by which normal somatic cells reach an irreversible stage of cell cycle arrest following multiple rounds of replication; this end stage is associated with marked changes in gene expression and function. This is a natural barrier to unlimited proliferation of somatic cells, and is believed to be contolled by telomere shortening.
Identifier: GO:0090399
Parent terms: is a cell cycle process
